# spermatogenic failure 68

Organism: Homo sapiens
Source: Rat Genome Database disease ontology annotations
Evidence codes: IAGP association of genotype and phenotype

A spermatogenic failure characterized by partial globozoospermia that has material basis in homozygous mutation in the C2CD6 gene on chromosome 2q33.1.

Genes annotated directly (1):
- CATSPERT (catsper channel auxiliary subunit tau): IAGP from ClinVar; IAGP from OMIM; IAGP from ClinVar PMID:25741868

Identifier: DOID:0070567
Synonyms: SPGF68
Parent terms: is a autosomal recessive disease; is a spermatogenic failure
